KRT14 (Homo sapiens): relations recorded in MSigDB transcription factor motif sets

KRT14 has its expression controlled by FOXO4; JUN; MAZ; MEIS1; MYB; PAX4; PTF1A; SOX5; SOX9; TEAD1.